Organism: Homo sapiens
Source: Rat Genome Database disease ontology annotations
Evidence codes: EXP inferred from experiment; IAGP association of genotype and phenotype

Genes annotated directly (3):
- APOA1 (apolipoprotein A1): IAGP from ClinVar PMID:25741868
- FGA (fibrinogen alpha chain): EXP from CTD; IAGP from ClinVar; IAGP from OMIM; 3 more
- LYZ (lysozyme): IAGP from ClinVar PMID:12360495

Disease: hereditary systemic amyloidosis 2
An amyloidosis that is characterized by the abnormal deposition of amyloid proteins that is located in the visceral organs, primarily the kidneys.
Identifier: DOID:0050636
Synonyms: AMYLD2; amyloidosis 8; amyloidosis VIII; familial renal amyloidosis; familial visceral amyloidosis; FAMILIAL VISCERAL AMYLOIDOSIS, OSTERTAG TYPE
Parent terms: is a autosomal dominant disease; is a Familial Amyloidosis
